Organism: Danio rerio
Source: Alliance of Genome Resources disease annotations
Evidence codes: IEA electronic annotation; TAS traceable author statement

Associated genes (1):
- pnpo: implicated, TAS PMID:31616300 | implicated via orthology, IEA based on PNPO (Hsa), sgll (Dme)

Disease: pyridoxamine 5'-phosphate oxidase deficiency
A vitamin metabolic disorder characterized by vitamin B6 deficienc resulting in neonatal-onset of severe seizures that can be controlled with pyridoxal 5'-phosphate treatment that has material basis in homozygous or compound heterozygous mutation in PNPO on 17q21.32.
Identifier: DOID:0111329
Synonyms: PNPOD; PNPO deficiency; PNPO-Related Neonatal Epileptic Encephalopathy; Pyridoxal 5'-Phosphate-Dependent Epilepsy; pyridoxal phosphate-dependent seizures; pyridoxal phosphate-responsive seizures
Parent terms: is a vitamin metabolic disorder; is a epilepsy; is a Brain Hypoxia-Ischemia; is a Metabolic Brain Diseases
